# triplet codon-amino acid adaptor activity

Organism: Canis lupus familiaris
Source: Gene Ontology annotations
Aspect: molecular function
Evidence codes: IEA electronic annotation

The codon binding activity of a tRNA that positions an activated amino acid, mediating its insertion at the correct point in the sequence of a nascent polypeptide chain during protein synthesis.

Genes annotated directly (2):
- TRNAS-AGA (transfer RNA serine (anticodon AGA)): enables, IEA
- TRNAS-UGA (transfer RNA serine (anticodon UGA)): enables, IEA

Complexes and other annotated entities (94):
- familiaris (dog) lncRNA (ENSCAFG00845014495.1): enables, IEA
- familiaris (dog) lncRNA (ENSCAFG00845020648.1): enables, IEA
- familiaris (dog) lncRNA (ENSCAFG00000058462.1): enables, IEA
- familiaris (dog) lncRNA (ENSCAFG00845017983.1): enables, IEA
- familiaris tRNA-Sup (CTA) (tRNA-Sup-CTA-2-1): enables, IEA
- familiaris tRNA-Sup (CTA) (tRNA-Sup-CTA-1-1): enables, IEA
- familiaris (dog) lncRNA (ENSCAFG00000050898.1): enables, IEA
- familiaris (dog) lncRNA (ENSCAFG00845010031.1): enables, IEA
- familiaris (dog) lncRNA (ENSCAFG00000054605.1): enables, IEA
- familiaris (dog) partial tRNA-Gly: enables, IEA
- familiaris (dog) lncRNA (ENSCAFG00000055640.1): enables, IEA
- familiaris (dog) lncRNA (ENSCAFG00845004140.1): enables, IEA
- familiaris (dog) lncRNA (ENSCAFG00845017653.1): enables, IEA
- familiaris (dog) tRNA-Asp: enables, IEA
- familiaris (dog) lncRNA (ENSCAFG00845013188.1): enables, IEA
- familiaris (dog) tRNA-Gly: enables, IEA
- familiaris (dog) lncRNA (ENSCAFG00845027807.1): enables, IEA
- familiaris (dog) lncRNA (ENSCAFG00000054020.1): enables, IEA
- familiaris (dog) lncRNA (ENSCAFG00845029372.1): enables, IEA
- familiaris (dog) lncRNA (ENSCAFG00000057787.1): enables, IEA
- familiaris (dog) tRNA-Ser: enables, IEA
- familiaris (dog) lncRNA (ENSCAFG00000050254.1): enables, IEA
- familiaris (dog) lncRNA (ENSCAFG00000052478.1): enables, IEA
- familiaris (dog) lncRNA (ENSCAFG00040022951.1): enables, IEA
- familiaris (dog) lncRNA (ENSCAFG00845021356.1): enables, IEA
- familiaris (dog) tRNA-Tyr: enables, IEA
- familiaris (dog) lncRNA (ENSCAFG00845004416.1): enables, IEA
- familiaris (dog) tRNA-Met: enables, IEA
- familiaris (dog) lncRNA (ENSCAFG00000051152.1): enables, IEA
- familiaris (dog) tRNA-Lys: enables, IEA
- familiaris (dog) lncRNA (ENSCAFG00030016851.1): enables, IEA
- familiaris (dog) lncRNA (ENSCAFG00000057697.1): enables, IEA
- familiaris (dog) lncRNA (ENSCAFG00845020967.1): enables, IEA
- familiaris (dog) lncRNA (ENSCAFG00000051033.1): enables, IEA
- familiaris (dog) lncRNA (ENSCAFG00030020208.1): enables, IEA
- familiaris (dog) lncRNA (ENSCAFG00845021023.1): enables, IEA
- familiaris (dog) tRNA-Arg: enables, IEA
- familiaris (dog) lncRNA (ENSCAFG00845028364.1): enables, IEA
- familiaris (dog) lncRNA (ENSCAFG00845017063.1): enables, IEA
- familiaris (dog) lncRNA (ENSCAFG00845012595.1): enables, IEA
- familiaris (dog) lncRNA (ENSCAFG00000058514.1): enables, IEA
- familiaris (dog) lncRNA (ENSCAFG00000052328.1, ENSCAFG00845022221.1): enables, IEA
- familiaris (dog) partial tRNA-Phe: enables, IEA
- familiaris (dog) lncRNA (ENSCAFG00000056972.1): enables, IEA
- familiaris (dog) lncRNA (ENSCAFG00030016088.1): enables, IEA
- familiaris (dog) lncRNA (ENSCAFG00030020223.1): enables, IEA
- familiaris (dog) lncRNA (ENSCAFG00040014062.1): enables, IEA
- familiaris (dog) lncRNA (ENSCAFG00845029402.1): enables, IEA
- familiaris (dog) lncRNA (ENSCAFG00000050917.1): enables, IEA
- familiaris (dog) lncRNA (ENSCAFG00040016445.1): enables, IEA
- familiaris (dog) lncRNA (ENSCAFG00000052987.1): enables, IEA
- familiaris (dog) lncRNA (ENSCAFG00000054801.1): enables, IEA
- familiaris (dog) partial tRNA-Ser: enables, IEA
- familiaris (dog) lncRNA (ENSCAFG00000053337.1): enables, IEA
- familiaris (dog) lncRNA (ENSCAFG00000052594.1): enables, IEA
- familiaris tRNA-Und (NNN) (tRNA-Und-NNN-2-1): enables, IEA
- familiaris (dog) lncRNA (ENSCAFG00845004144.1): enables, IEA
- familiaris (dog) lncRNA (ENSCAFG00845019504.1): enables, IEA
- familiaris (dog) partial tRNA-Ala: enables, IEA
- familiaris (dog) lncRNA (ENSCAFG00845007312.1): enables, IEA
- familiaris (dog) lncRNA (ENSCAFG00000054284.1): enables, IEA
- familiaris (dog) lncRNA (ENSCAFG00845006971.1): enables, IEA
- familiaris (dog) lncRNA (ENSCAFG00000058676.1): enables, IEA
- familiaris (dog) partial tRNA-Leu: enables, IEA
- familiaris (dog) lncRNA (ENSCAFG00845020163.1): enables, IEA
- familiaris (dog) lncRNA (ENSCAFG00030022678.1): enables, IEA
- familiaris (dog) tRNA-Glu: enables, IEA
- familiaris (dog) partial tRNA-Ile: enables, IEA
- familiaris (dog) lncRNA (ENSCAFG00845020951.1): enables, IEA
- familiaris (dog) lncRNA (ENSCAFG00845016776.1): enables, IEA
- familiaris (dog) lncRNA (ENSCAFG00000053159.1): enables, IEA
- familiaris (dog) tRNA-Ala: enables, IEA
- familiaris (dog) tRNA-His: enables, IEA
- familiaris (dog) partial tRNA-Gln: enables, IEA
- familiaris (dog) tRNA: enables, IEA
- familiaris (dog) tRNA-Leu: enables, IEA
- familiaris (dog) lncRNA (ENSCAFG00000058485.1): enables, IEA
- familiaris (dog) partial tRNA-Glu: enables, IEA
- familiaris (dog) lncRNA (ENSCAFG00030019367.1): enables, IEA
- familiaris (dog) tRNA-Gln: enables, IEA
- familiaris (dog) lncRNA (ENSCAFG00845028158.1): enables, IEA
- familiaris (dog) tRNA-Phe: enables, IEA
- familiaris (dog) lncRNA (ENSCAFG00040018390.1): enables, IEA
- familiaris (dog) lncRNA (ENSCAFG00000053440.1): enables, IEA
- familiaris (dog) lncRNA (ENSCAFG00000057579.1): enables, IEA
- familiaris (dog) partial tRNA-Lys: enables, IEA
- familiaris (dog) lncRNA (ENSCAFG00000057753.1): enables, IEA
- familiaris (dog) lncRNA (ENSCAFG00845018004.1): enables, IEA
- familiaris (dog) tRNA-Ile: enables, IEA
- familiaris (dog) lncRNA (ENSCAFG00845002821.1): enables, IEA
- familiaris (dog) lncRNA (ENSCAFG00845028754.1): enables, IEA
- familiaris (dog) lncRNA (ENSCAFG00000053006.1): enables, IEA
- familiaris (dog) partial tRNA-Tyr: enables, IEA
- familiaris (dog) partial tRNA-His: enables, IEA

Identifier: GO:0030533
Parent terms: is a mRNA binding; is a molecular adaptor activity
